BIOCARTA_AGR_PATHWAY
Homo sapiens, MSigDB 2026.2.Hs, BioCarta pathways

Agrin in Postsynaptic Differentiation. The heparan sulphate proteoglycan agrin is well known as the key assembly factor of postsynaptic differentiation at the neuromuscular junction (NMJ), but recent data suggest it also plays a direct role in the organization of the cytoskeleton in the skeletal muscle. Signaling through muscle-specific proteins such as muscle specific kinase (MuSK) and or acetylcholine receptor (AchRs)/rapsyn, agrin can activate ubiquitously expressed Rac, Cdc42, and p21-activated kinase (PAK) that are involved in actin polymerization. Agrin also engages signaling pathways of several potent oncogenes (i.e., SFK, ErbB receptors, and cortactin).

Members (33):
- ACTA1 (actin alpha 1, skeletal muscle)
- AGRN (agrin)
- ARHGEF6 (Rac/Cdc42 guanine nucleotide exchange factor 6)
- CDC42 (cell division cycle 42)
- CHRM1 (cholinergic receptor muscarinic 1)
- CHRNA1 (cholinergic receptor nicotinic alpha 1 subunit)
- CTTN (cortactin)
- DAG1 (dystroglycan 1)
- DMD (dystrophin)
- DVL1 (dishevelled segment polarity protein 1)
- EGFR (epidermal growth factor receptor)
- GIT2 (GIT ArfGAP 2)
- ITGB1 (integrin subunit beta 1)
- JUN (Jun proto-oncogene, AP-1 transcription factor subunit)
- LAMA2 (laminin subunit alpha 2)
- LAMA3 (laminin subunit alpha 3)
- LAMA4 (laminin subunit alpha 4)
- MAPK1 (mitogen-activated protein kinase 1)
- MAPK3 (mitogen-activated protein kinase 3)
- MAPK8 (mitogen-activated protein kinase 8)
- MUSK (muscle associated receptor tyrosine kinase)
- NRG1 (neuregulin 1)
- NRG2 (neuregulin 2)
- NRG3 (neuregulin 3)
- PAK1 (p21 (RAC1) activated kinase 1)
- PAK2 (p21 (RAC1) activated kinase 2)
- PAK3 (p21 (RAC1) activated kinase 3)
- PAK4 (p21 (RAC1) activated kinase 4)
- PAK5 (p21 (RAC1) activated kinase 5)
- RAC1 (Rac family small GTPase 1)
- RAPSN (receptor associated protein of the synapse)
- SP1 (Sp1 transcription factor)
- UTRN (utrophin)
